# Chromosome Deletion

Organism: Rattus norvegicus
Source: Rat Genome Database disease ontology annotations
Evidence codes: ISO sequence orthology

Actual loss of portion of a chromosome.

Genes annotated directly (3):
- Cdkn2a (cyclin-dependent kinase inhibitor 2A): ISO from CTD PMID:21526190
- Rad51d (RAD51 paralog D): ISO from CTD PMID:27924006
- Shank3 (SH3 and multiple ankyrin repeat domains 3): ISO PMID:12920066

Further genes annotated to more specific terms (152):
Samd9l, Nrdc, Fzd3, Kif16b, Trappc10, Jakmip1, Elp4, Gja5, Ufd1, Sh2b1, Wt1, Nfia, Oxtr, Pam16, Uba2, Hnf1a, Dsp, Lama5, Kmt2d, Ehmt1, Pafah1b1, Hoxa3, Eln, Kansl1, Src,
Kcnab2, Fkbp6, Gtf2i, Kat6a, Tp53, Baz1b, Col4a5, Xpnpep3, Myo1c, Chrna7, Comt, Srl, Zfp366, Rcc1l, Rps14, Kmt2a, Map2k2, Ctbp1, Srgap3, Gja8, Fgf8, Rai1, Rbm8a, Ins2, Dicer1,
Hadhb, Sin3a, Six1, Disp1, Pax6, Dock1, Ppm1b, Fzd9, Dmrt1, Samd9, Abcc9, Klf1, Mnt, Casz1, Letm1, Sms, Msx1, Slc3a1, Tgfbr2, Adcy9, Usp34, Rnf135, Cplx1, Gtf3c3, Ess2,
Ywhae, Mlxipl, Dlg4, Abca3, Hdlbp, Plxnd1, Pask, Zbtb18, Nsd2, Klf13, Rbx1, Myof, Epcam, Otud7a, Bmpr1a, Cc2d1a, Zeb2, Foxn1, Tcf20, Tbx1, Gata3, Gli2, Dvl1, Lox, Ubald1,
Eif4h, Sftpa1, Dnajc30, Nrxn1, Shank3<em1Bux>, Tert, Hic1, Gldc, Nf1, Dgcr8, Fli1, Ednra, Tp53bp2, Ncf1, Strc, Dgcr2, Tasp1, Kdm5c, Farp2, Rogdi, Ndst1, Asxl1, Lat2, Camkmt, Frem1,
Prickle1, Clip2, Bud23, Sox9, Ep300, Mapk1, Tbc1d4, Vegfa, Gtf2ird1, Fgfrl1, Cav3, Arvcf, Hdac4, Abca5, Limk1, Aldh1a2, Crebbp, Paep, Chrd, Tmem127, Zmym2, Satb2, Crkl, Dgcr6, Catsper2,
Prepl, Dph1

Identifier: DOID:9008165
Synonyms: chromosome deletions; Partial Monosomies; Partial Monosomy
Parent terms: is a chromosomal disease; is a Monosomy
Child terms with annotated genes: chromosomal deletion syndrome (149); Chromosome 3, Monosomy 3p25 (3); Generalized Hypertrichosis Terminalis, with or without Gingival Hyperplasia (1)
